iModulon: Uncharacterized-14 iModulon
Species: Pseudomonas aeruginosa PAO1
Database: iModulonDB, dataset precise364
Category: Uncharacterized
Method: independent component analysis of an RNA expression compendium
Expression variance explained: 0.19%

Member genes:
- PA2475: cytochrome P450 [Secondary metabolites biosynthesis, transport, and catabolism]
- dsbG (PA2476): thiol:disulfide interchange protein DsbG [Post-translational modification, protein turnover,and chaperones]
- PA2477: thiol:disulfide interchange protein [Energy production and conversion]
- PA2478: thiol:disulfide interchange protein DsbD [Energy production and conversion]
- PA2479: two-component response regulator [Signal transduction mechanisms]
- PA2480: two-component sensor [Signal transduction mechanisms]
- mexF (PA2494): resistance-nodulation-cell division (RND) multidrug efflux transporter MexF [Intracellular trafficking, secretion, and vesicular transport]
- oprN (PA2495): multidrug efflux outer membrane protein OprN [Cell wall/membrane/envelope biogenesis]
- PA2506: hypothetical protein
- PA4803: hypothetical protein [Secondary metabolites biosynthesis, transport, and catabolism]
